Factor: ZSCAN31 (zinc finger and SCAN domain containing 31)
Organism: Homo sapiens
Source: GTRD 20.06
Method: at least one ChIP-seq meta-cluster of the factor in the promoter, -1000 to +100 bp from the transcription start site

Bound genes (1027):
FSAF1, DRG2, ENSG00000230955, HMGN1, EGFLAM, NOSIP, MPPED2, C19orf12, ABR, SYNGR2, LSR, C10orf88, CCNT1, RAB23, EIF2D, MTMR9, MAP2K5, ZNF568, UBIAD1, KDM5A, ENSG00000257155, PPIL3, SPEN, SMAD5, FAM133B,
HOXC4, GNPAT, G6PD, NABP2, EXOSC9, ZNF284, HTR5A, ENSG00000271040, PGGT1B, TMEM116, ZNF490, VANGL1, MCM3AP, EIF1, ENSG00000277524, ZSCAN31, CDC7, PEX3, USHBP1, ZNF195, NCSTN, MAST4, USP31, GUSBP2, POLR3C,
MEMO1, MFSD6, GPR108, ENSG00000260608, ZBTB45, AMACR, GINS3, ZNF398, MARVELD2, HEATR5A-DT, EEFSEC, SORBS2, ENSG00000276784, H3-3A, LOC127814295, PTTG1, USPL1, ENSG00000228624, CIC, PAXBP1, SUPT5H, AP000697.1, TMEM101, STARD3, ZNF790,
PPAN-P2RY11, AMDHD1, CUL5, MBNL1, B9D1, TSLIG3C, WTAP, CHD3, GABRB1, RHOB, CAPN14, KDM1A, GXYLT1, RALA, CDIPTOSP, NDUFA11, MRPL58, NUF2, TACC2, ENSG00000283515, TRIM8, MPC2, TAF1D, SESN2, HILPDA-AS1,
AC004839.2, CARMIL1, TMEM106C, MDN1, HCP5, MRPS23, TMED2, PRR3, IMPACT, EXD3, DNAH14, IBA57-DT, ENSG00000229388, FBXW11, ENSG00000251131, PCBD2, GRK4, MTCO3P12, TIPE1, FGF9, RABEPK, Y_RNA, TXNDC12, DPYSL3, RPL27,
ETNK1, SURF6, ZDHHC4, NDP-AS1, PPP6R2, ZNF428, MED25, CCDC59, MRPS31, SLC44A1, AC080129.1, PRKCSH, POLR3K, MTFR1, SLU7, FBXO5, TMEM14A, CDK2AP2, KLHL42, RRP15, AFF4-DT, MRM2, ITGA2, SOCS2, AC009309.1,
TANC1, PIN4, EDEM2, AL627171.1, NUP160, TOLLIP, PNRC1-DT, ANKMY2, LINC01547, BAG3, ENSG00000246250, OSBPL8, CZIB-DT, LLGL2, FBXO27, NOP16, NDUFC2, RNPEP, KIF23, ERMARD, POU2F2, ZSCAN18, S100A1, UBXN2A, WDR38,
PTPN9, AC114956.3, MCRIP2, LOC124905134, NCOA4, TMEM186, RPS18, ENSG00000274430, ENSG00000273184, SLC27A3, ELP3, RBPMS, KCTD5, BBS4, RNF115, HMOX2, ZNF107, MBOAT1, NIPBL, PGM3, PDE4A, PDXDC1, HADH, EIF2B4, CIDECP1,
ENSG00000188002, CLK3, MRPL19, NAPG, JPX, MIPEP, CIAO2B, LRRC49, GPD1L, LINC02987, SNAP47, NDUFV3, KCTD7, AIRIM, ZNF793, ERVK3-1, MAST2, ENSG00000276116, PDE6D, THAP1, FNDC1-AS1, DNAI4, ENSG00000279329, PROCA1, EFCAB10,
ZNF566, ENSG00000279799, LINC02613, SCAF4, IMMT, NOP14, MOB4, TSNAX-DT, ENSG00000265342, PRSS27, RPL13A, HEBP1, MAN2C1, ORC3, PEX14, RMDN3, ADD3, CCDC38, IMP3, TNRC6A, ENSG00000267740, ZNF146, RPIA, ADPRS, DENND4A,
CDKL2, TBCB, MRPL1, RMP24P1, LUZP1, SMARCC1, CFAP298-TCP10L, INO80C, MAP2K5-DT, GPHRA, ACSF2, SNRPD1, BBS10, ERP29, FBXW4, RBM45, CDK5RAP1, HIGD2B, PSTK, SLC5A6, AC010271.2, KIF23-AS1, TMEM147, TRAM2-AS1, ZAR1L,
UBE2V1P4, ME2, CAST, NOL8, DMAP1, METTL25, BMAL2, BRF2, BMS1P4-AGAP5, SGK1, ZNF263, CLPB, KIF1C, RBBP5, HOMEZ, BPTF, AC006504.7, MITD1, PDXK, CSK, CMTM3, ENSG00000259522, JMJD4, ZNF566-AS1, NFYC,
ENSG00000259943, LRFN2, MCRS1, MYO10, AC120114.2, CLTB, MED18, SNRPB, TUBGCP3, TSNAX, LINC02846, LBX1, ENSG00000270177, PDCD2L, SMG5, GSTCD, BANP, RPS19BP1, ATF7IP2, LINC02292, TSLIG3B, ENSG00000267475, CHD9, DNAH2, CFAP298,
MFSD11, CCDC87, ARPIN, AC012313.9, H2BC26, FGFBP3, YIPF2, RFNG, LTBP4, RGS5, CCDC30, ANKFY1, CALM1, ZNF155, PNRC2, AL034548.1, GNL3L, WRAP73, SCNN1G, PEX16, MRPL44, YTHDF2, CSNK1E, TMEM50B, PURA,
TRAM2, AKT3, SNX17, NDUFC2-KCTD14, IPO4, VANGL2, BECN1, ATR, VPS52, MKRN2, HDAC5, COPA, RPS7, PPP1R12C, ADRM1, TMEM79, ELOC, NMNAT1, HOXA11-AS, MIR1302-3, TMEM147-AS1, CZIB, DNM1L, NT5DC3, LINC00662,
SNORA1, TATDN2, COPRS, MED23, ATRAID, MIR3621, KHNYN, PHB1, TEFM, ZNF260, ENSG00000111850, SAR1B, AC005614.1, UBE2D2, RBM48, TUBA1A, ANKRD7, PSME3, ENSG00000267552, PRDX2, ENSG00000272692, DALRD3, KLRG2, REXO4, ZSCAN25,
TARS2, ZNF511, ZNF529-AS1, CSRNP2, RUSF1, ERRFI1, ZKSCAN2, ZNF747, SUSD4, CFAP74, GIPC1, SATB2, ENSG00000269388, C12orf76, PGAM1P5, PDXDC2P, KLHL20, DSTYK, EIF4E2, PRPF40B, CLTC, FBXO4, ENSG00000236269, LMBRD2, MANEAL,
CFAP20DC, CYSRT1, CES2, STN1, USP33, ZNF382, RCAN1, C17orf75, BAZ1A-AS1, LYRM7, SF3A3, ZMPSTE24, COPZ1, NUDT1, TTC23L, STX18-AS1, USP14, NT5C, ZNF460, MYO3B-AS1, C18orf54, MIR4692, ENSG00000267140, TIMM13, SETD5,
KCNJ2, TRMU, MTF2, AC007563.2, PFKFB3-AS1, POLR2I, RNF122, VCF2, EID2B, TMEM242, LZTS2, IQGAP2, BRD8, GLIS2, PPIP5K2, VPS36, SPATA20, NOXA1, SLC25A10, RN7SL2, LINC02593, POLG-DT, ENSG00000279840, ENSG00000250299, SRP68,
GRB2, COA6, TNFRSF19, ERMP1, NSMCE4A, INTS14, MKX, RTKN2, PIP5K1B, BCAP29, CCDC69, AC245884.8, CCAR2, TUBA1C, ODAD3, PUS10, FZD2, EHD3, LRRC37A5P, MRPL30, WDR24, ZNF829, PPP1R12B, ENSG00000244649, PMAIP1,
PTDSS2, REXO5, DPP9, SLC27A5, EME1, LINC00665, VPS13B-DT, SPOPL, ZNF689, MIR6853, HERC3, MIR6781, ENSG00000267699, HIBCH, COPS2, ZC3H10, ARID1A, ZNF461, VPS33B, C2CD2L, ENSG00000237980, CCS, LATS1, S100A13, DAPK3,
UCKL1, SDHAF3, AURKAIP1, C8orf88, R3HCC1, PLCD3, CNPY3, ENSG00000261459, LARP6, ANKRD42-DT, SIRT5, NRP2, ZBED6, ENSG00000116957, CKS2, PCLAF, WSCD1, ENTREP3, RBFOX3, PPAN, COX4I1, PTCD1, INCA1, PIERCE1, DCAF6,
SOD2, WDR90, MTOR, ZMYM1, METTL15, MRPS34, SCAND3, RN7SL521P, TAS1R1, ENSG00000230021, ANKRD42, HEATR1, DNAJB1, MRS2, NCDN, SNRNP200, AC099508.1, ZNF223, RUSF1-DT, ACTN4, USP30, UBR3, THAP10, AGAP3, AL450345.1,
LGALS1, FANCD2, H2BC5, MRPS2, TRMT61B, SPHK1, WDR11-DT, TLL2, TRDMT1, RCAN2, FEM1B, LINC01990, FAM47E-STBD1, ARRDC3, EXOSC6, PTPN20, DNA2, TTC23L-AS1, VPS51, ENSG00000261832, MEAK7, ASAH2B, ENSG00000275646, TMEM209, DDHD2,
AP3B1, DDX55, TMEM42, ZNF487, MAP3K21, ADD3-AS1, ENSG00000278592, ZNF302, EEF1A1, ARHGEF25, ENSG00000238290, ENSG00000233487, ARAP1, PEMT, ELL3, SRSF5, COMMD9, PRKAA1, PFKFB3, PDE11A, FAAP24, ENSG00000215154, MCFD2, NSFL1C, GNL1,
ARPIN-AP3S2, AC022146.2, PDLIM5, IDI1, CCPG1, BTF3L4, CAPNS1, POLG, ENSG00000259467, VPS13B, CADM1, SLC24A1, SKP2, HSPA5-DT, ZC3H11A, LOC105372480, GIN1, OVCA2, CCND2, AARSD1, KAT6A, CUL7, SRSF11, TMED4, CSNK2A1,
SLC25A13, MAP7D1, GMNN, AC107373.2, ENSG00000228043, ZNF180, APIP, NME1, ZNF527, ENSG00000272562, ENSG00000254929, RCAN2-DT, SUB1, TECR, DAZAP1, LINC01686, NIF3L1, ABCA17P, SPTBN1, AC068831.6, GABARAPL2, PKN2, NBPF1, AC068205.2, DOC2A,
PTGS2, TIGD1, USP22, NDUFS3, GLUD1P3, ESYT1, Z95114.4, LINC01098, PHB2, ZNF511-PRAP1, MTERF2, ISG20, EXOSC3, ZMAT3, COASY, CDIPT, ITPR2, ANO8, TM2D1, EPCIP-AS1, GFRA1, RPS4X, SLC25A48, C10orf143, DPAGT1,
RHBDF1, ZFP62, UBXN1, ENSG00000237154, RHOT2, LOC105372295, SUOX, ASH1L, STRA6, SAMD11, EAF1, SFR1, GOLPH3L, ETV6, AC009041.4, LOC100507250, FBXO22, HNRNPA0, PPP2CA, MYG1, ANKRD18B, ZNF721, EMG1, MNAT1, PIERCE2,
COPS7B, BX284668.6, CAPN2, HTR7P1, GALK2, BMS1P4, HMGB1, NKAPP1, CCNC, TRAPPC3, MIR762HG, CCDC77, TACO1, TRIP4, EFCAB7, ZNF780A, RNVU1-27, SNHG5, ZDHHC17, WDR37, STX18, KCNS3, PHAX, ZNF564, DENR,
PAFAH1B3, RPL37, PIGG, TSNAX-DISC1, SFT2D3, ZNF383, KLHDC9, ZC3H15, MRPL27, MIR4519, ITGB3BP, POLR3B, TZMP1, TOLLIP-DT, TTC4, PLPP6, ATOSA, ENSG00000269749, IER5, ASNS, DNAJC25-GNG10, SDHAP3, H3-3B, MIR3661, TDP2,
EMC8, MANSC1, AFF4, VPS25, CPSF4, WDR11, EIF3A, GGT1, DUS1L, SRSF2, PRRT3-AS1, LRRC40, KIF20A, C18orf32, BACH2, TATDN3, STK11, SLC39A7, RARS2, YBEY, VPS33B-DT, AF129075.2, ENSG00000186301, CMKLR1, NUBPL,
ENSG00000257327, NMRAL1, KIAA0319L, SUMO1, PSMA6, BZW2, ENSG00000271855, CDKN2C, ARMC2, ENSG00000273129, PHKG2, ARHGDIA, NDUFAB1, NSL1, USP44, ADAT2, ENSG00000223768, TOR1AIP1, AL353708.3, ZNF607, RAB11A, NAPEPLD, E2F4, BMF, CYREN,
MYO9A, ZNF425, ENSG00000272523, NUDT5, TMEM222, LNPEP, ENO1-AS1, AC023300.1, DNAJC25, CBLN3, DHRS4-AS1, CES3, NBPF25P, SNX24, PEX13, RNASEH2C, SLTM, ENSG00000196826, LINC00240, ENSG00000267314, RAI14, ATAD2B, ENSG00000228933, UGCG, GPAM,
UBE2I, GGA1, IGHMBP2, TLCD2, ENSG00000272933, CFAP418-AS1, ETNK1-DT, CSTF2T, C15orf40, COA6-AS1, MTR, KLHL27, ZNF334, ABCA3, STX6, DLD, RAB40A, STARD6, HINT3, FSTL3, CREB3, ENPP4, VPS26C, EMG1-1, ENSG00000140650,
ACOT13, ENSG00000247735, MTF1, ENSG00000226971, ENSG00000279901, LOXL1-AS1, CROCCP2, RWDD2A, BRCA2, STXBP5, LOC124904522, ZER1, AC023790.2, ENSG00000273297, KCTD13, PDXDC2P-NPIPB14P, FOXN2, RTTN, TBC1D19, ZNF529, EIF5B, SNORA8, PRRG2, SNRNP25, GTPBP3,
NPPC, HEATR5A, CLN3, ZNF544, CHST8, ENSG00000279691, CDC123, FUZ, PCBP1-AS1, HILPDA, LINC03014, ENSG00000272410, SLC50A1, LIN9, NUDT19, NHSL1, PAM16, AL035701.1, ZNF747-DT, TIMM29, PDCD5, ZNF791, ZNF793-AS1, AL031118.1, RFX2,
DCTN2, METTL6, ENSG00000271119, MAPK14, NME1-NME2, NRSN2, ERI2, HNRNPL, PGAM5, ENSG00000230124, DPY19L4, DYNLT2, MRPL9, ENHO, SLX9, TLN1, ZNF783, TVP23B, TAF12, CBX5, RARA, NOL9, PNRC1, FAM47E, HUNK,
DYNC2I1, MCC, ZNF565, GAP43, HSPA4, GOLM2, CAMLG, IFT56, AC145625.1, VGLL4, CENPP, PPP6R1, STARD10, NR1H2, NDUFS7, MYOCD, GATAD1, SRRM2, PPIL4, AL645939.4, NUP107, PFKM, SLC35E1, EIF4A2, GTF2H2C,
LRP6, INTS12, IFT54, ENPP3, ELAC1, ADGRV1, ENSG00000261423, ZNF420, ANGEL1, SRRM2-AS1, AL080276.2, ARHGAP45, SCAND3-AS1, MRPL21, HERPUD1, ZNF792, MRPL40, VTA1, LZIC, RERE, AC095057.2, OAZ3, ARMH3, HIRA, GBA1,
ITGA3, AC100778.3, COMMD4, CABLES2, AP001412.1, ADAP2, SEC11A, TTBK1, ALKBH3, RSRC1, PAK2, EME2, ADAM17, RNU6-194P, CHD2, ENSG00000250770, RNF144B, AC120024.1, HDAC2, KBTBD4, PHPT1, MLEC, AC010997.5, TXNDC9, SNORD6,
HMGA2-AS1, GNAI3
